Set: huh7
Species: Homo sapiens
Database: Harmonizome dataset GeneRIF Biological Term Annotations
Description: HuH-7 is a well differentiated hepatocyte derived cellular carcinoma cell line that was originally taken from a liver tumor in a 57-year-old Japanese male in 1982. The line was established by Nakabayshi, H. and Sato, J. HuH-7 is an immortal cell line of epithelial-like tumorigenic cells. It usually grow in 2D monolayers. (Experimental Factor Ontology, EFO_0005384)
Set type: biological term
Association: gene-biological term associations from literature-supported statements describing functions of genes
Measurement: association by literature curation

Genes (65):
MIR21 CCL17 TNF MAPK8 PPARGC1A FUT6 BMAL1 ETV4 ORAI1 BCL2 MICA PRKAB1 ARHGAP5 PPARA SREBF1 CCL22 MAPK9 SLC12A2 CD81 IRF9 CLOCK SDC4 PCSK9 DEGS1 PDCD4
CXCL8 CYP3A4 MKNK1 ABCG2 RHOA EGFR KLB WNT1 EPHA1 AKT1 MAPK1 TF TRPC1 TIRAP HNF1A IL32 FKBP8 CSNK2A1 JAK2 SDC1 MIR27B LEP MAPK3 STIM1 PTBP1
MTTP PCK2 HAMP STAT3 NOCT UBQLN1 FGFR4 EEF1A1 ST3GAL4 IL1B TP53 PTGER2 MX1 NR0B2 ABCB1
